PTB PID
Homo sapiens, Enrichr library Pfam InterPro Domains

Set type: genes whose proteins contain a domain or belong to a family
Resource: ftp://ftp.ebi.ac.uk/pub/databases/interpro/

Genes (22):
APBA1, IPR006020, ANKS1B, APPL2, DAB2, ANKS1A, SHC4, APBB1, APBA3, APPL1, MAPK8IP2, SHC3, APBB2, SHC1, NOS1AP, MAPK8IP1, NUMBL, GULP1, NUMB, TBC1D4, LDLRAP1, APBA2
